# Conserved oligomeric Golgi (COG) complex

Organism: Homo sapiens
Source: Harmonizome dataset CORUM Protein Complexes
Set type: protein complex
Association: protein-protein complex associations from curated complexes
Measurement: association by literature curation

Genes (8):
COG1, COG2, COG3, COG4, COG5, COG6, COG7, COG8

Link: http://mips.helmholtz-muenchen.de/genre/proj/corum/complexdetails.html?id=162
